ESRRG (Homo sapiens): relations recorded in MSigDB transcription factor motif sets

ESRRG has its expression controlled by ALX1; ATF1; ATP12A; CDC5L; CREB1; CRX; CUX1; ESR1; ESRRA; FOXC1; FOXF2; FOXJ1; FOXJ2; FOXN1; FOXO1; FOXO4; GATA1; GATA4; GATA6; GFI1; GTF2A1; GTF2A2; HNF1A; HNF4A; HOXA9.
ESRRG has its expression controlled by IRF1; JUN; KAT2B; LEF1; MAF; MAZ; MECOM; MEF2A; MEIS1; MYB; NF1; NFE2; NFE2L2; NFIL3; NHLH1; OR5I1; PAX2; PITX2; POU1F1; POU2F1; POU3F1; POU3F2; PPARA [PMID 19710929]; REPIN1; SMAD3.
ESRRG has its expression controlled by SOX5; SRY; TBP; TCF3; TP53; TRAF4; VDR; ZEB1; ZIC3.